GO term: fumarylacetoacetase activity
Species: Xenopus tropicalis
Database: Gene Ontology annotations
Description: Catalysis of the reaction: 4-fumarylacetoacetate + H2O = acetoacetate + fumarate + H+.
Identifier: GO:0004334
Parent terms: is a hydrolase activity, acting on carbon-carbon bonds, in ketonic substances
Aspect: molecular function
Evidence codes: IBA biological aspect of ancestor; IEA electronic annotation

Genes annotated directly (1):
- fah (fumarylacetoacetate hydrolase (fumarylacetoacetase)): enables, IEA; IBA
